Compound: compound 2 [PMID: 25408830]
Species: Homo sapiens
Database: Probes & Drugs

Targets (4):
- BRD4 (bromodomain containing 4): inhibitor; biochemical pActivity 6.7
- BRPF1 (bromodomain and PHD finger containing 1): binding agent; biochemical pActivity 5.6
- LMNA (lamin A/C): biochemical pActivity 6.45
- RORC (RAR related orphan receptor C): biochemical pActivity 4.75
